Relations of Homo sapiens SLC7A7 in MSigDB transcription factor motif sets, through Pathway Commons

SLC7A7 has its expression controlled by HNF4A; LEF1; NR2F2; VDR.